BIOCARTA_EXTRINSIC_PATHWAY
Mus musculus, MSigDB 2026.2.Mm, BioCarta pathways

Extrinsic Prothrombin Activation Pathway. Blood coagulation or clotting takes place in 3 essential phases. The first phase is the activation of a prothrombin activator complex. The second phase is the activation of prothrombin. The third stage is clot formation as a result of fibrinogen cleavage by activated thrombin. The prothrombin activation complex is formed by two pathways each of which results in a different form of the prothrombin activator. The extrinsic mechanism of prothrombin activator formation begins with trauma to vascular walls or extravascular tissues. The damaged tissue releases tissue thromboplastin also known as tissue factor (TF). The formation of a clot by this mechanism usually takes as little as 15 seconds. This cascade is initiated by the activation of factor X by TF and factor VII. Activated factor X combined with factor V, factor VII and TF constitutes the prothrombin activator. Calcium (Ca++) is required for each of these steps. The prothrombin activator in the extrinsic pathway is very similar to the activator in the intrinsic pathway. Antithrombin III inhibits the activity of thrombin and also the step leading to the activation of factor X. Antithrombin III is a hundred to a thousand times more effective when bound by heparin. Protein C is activated by thrombin and with the Protein S cofactor provides a strong negative feedback in this phase of clot formation. Disease Significance: Most of the clotting factors are formed in the liver. Diseases of the liver or damage to the liver can depress the levels of these factors in the blood resulting in excessive bleeding. Vitamin K deficiency can also result in a similar condition since Vitamin K is essential for the formation of factor VII, IX, X and prothrombin. Vitamin K is synthesized in the intestinal tract by bacteria.

Members (13):
F10, F2, F2r, F3, F5, F7, Fga, Fgb, Fgg, Proc, Pros1, Serpinc1, Tfpi
